Organism: Homo sapiens
Source: Harmonizome dataset HPO Gene-Disease Associations
Set type: phenotype
Association: gene-phenotype associations by mapping disease genes to disease phenotypes
Measurement: association by data aggregation

Genes (109):
BCKDK, SCN8A, DHCR7, MT-TH, LIMK1, GP1BB, SOX3, GTF2IRD1, TCF12, MEIS2, HESX1, CHRNA7, CDKL5, DYM, ARVCF, FMR1, SKI, MT-TS1, FGFR1, HIRA, PIK3CA, GTF2I, SMAD4, IL1RAPL1, NHS,
MT-TW, MT-CO2, CLIP2, SOX2, EHMT1, PRDM16, PROKR2, MT-ND5, SNRPN, TBX1, TSC2, SH2B1, PIGL, DYRK1A, RAI1, SLC6A8, SMC3, TMLHE, MT-TS2, RFC2, SDHD, ALMS1, KLLN, MECP2, MEF2C,
GRIA3, SEMA3E, MT-CO1, RAD21, CHD7, LHX1, NLGN4X, NDP, MT-ND1, SDHB, ELN, ZBTB20, SMC1A, TBL2, WFS1, GATM, AKT1, SIM1, CREBBP, PTEN, FTSJ1, HDAC8, ADSL, GABRD, MAOA,
MT-ND6, GNAQ, OTX2, SHANK3, KDM5C, NIPBL, TSC1, BAZ1B, SATB2, UFD1, COMT, STS, NAGA, FOXG1, OPHN1, MT-TF, MT-TL1, DPYD, NDN, KCNAB2, SLC9A6, ANKRD11, ALDH5A1, ATRX, MT-TQ,
PAH, HDAC4, SDHC, MT-ND4, HNF1B, NTNG1, PDE4D, MT-CO3, MED12

Gene set: autism
An autism spectrum disorder that is characterized by symptoms across all three symptom domains (communication, social, restricted repetitive interests and behaviors), delayed language development, and symptom onset prior to age 3 years. (Human Disease Ontology, DOID_12849)
Link: http://compbio.charite.de/hpoweb/showterm?id=HP:0000717
